Organism: Arabidopsis thaliana
Source: Plant Cistrome DAP-seq (O'Malley et al. 2016)
Assay: DAP-seq on native, methylated leaf genomic DNA
Peaks: 311
Target rule: peak summit from 1,000 bp upstream to 200 bp downstream of the gene start

Genes with a peak near their start (111):
AT3G41768 SCPL11 RTFL20 AT5G15810 EDS5 AT5G42530 AT3G26550 AGL49 AAE12 FRUCT5 AT2G30550 JAL34 CIPK9 AT1G13448 PROT2 AT1G14040 AT5G15805 AT3G23690 AT1G75530 AT1G78810 AT1G05140 AT2G35760 AT2G01600 PYD1 AGL24
KOB1 AT1G80910 TBL3 AT3G25210 AT2G24880 AT3G50290 HOL1 AT4G11745 AT3G24513 SERAT2;1 AT1G50750 MLP423 AT5G51740 RPS17 AT1G60740 CWLP AT4G34910 AT1G17780 AT4G26120 AT4G18180 AT1G56020 cycp3;1 ABCG25 AT4G32110 ICK5
AT3G46206 AT1G04780 PnsB5 AT5G53780 AT3G04850 AT1G24030 AT3G15111 AT4G26255 AT5G01710 AT5G61240 AT3G49040 AT2G01023 AT1G27540 BSMT1 AT3G41979 AT1G07650 AT3G13650 AT2G14692 AT1G78020 AT5G02930 AT3G41762 AT5G01712 AT4G33740 UBC37 AT1G78480
AT5G50760 NST1 AT5G03010 AT3G41761 AT3G63233 AT4G23432 HSL1 AT1G60730 AT5G19740 AT5G10770 SDH2-2 AT2G38160 SYP71 G18F AT1G68160 AT3G17800 AT3G08530 AT3G24490 AT1G49960 AT5G15802 ECHIA AT1G68810 AT2G14690 AGP18 AT5G24620
AT5G40645 AT3G26880 AT5G02230 AT3G15110 XDH2 AT3G09735 AT1G58265 MGT1 AT5G60370 PARP1 TRB1

Regulon: HB20 binding targets
Family: Homeobox
Product: homeobox protein 20
GEO sample: GSM1925363
